# inviable (part 7 of 7)

Organism: Candida albicans SC5314
Source: Candida Genome Database phenotype annotations
Aspect: observable

The inability to grow under standard growth conditions. For S. cerevisiae, this means that visible colonies are not formed from single cells on complete glucose medium (YPD) plates at 30 deg C under normal atmospheric conditions.

Genes whose perturbation gives this phenotype, continued:
- DHH1 (DExD/H-box ATP-dependent RNA helicase): null, haploid, large-scale survey, synthetic complete medium (SDC), 30 deg PMID:30377286
- TSC11: null, haploid, large-scale survey, synthetic complete medium (SDC), 30 deg PMID:30377286
- ARO2: null, haploid, large-scale survey, synthetic complete medium (SDC), 30 deg PMID:30377286
- CAALFM_C108520CA: repressible, homozygous diploid, large-scale survey, under repressive conditions PMID:34764269; null, haploid, large-scale survey, synthetic complete medium (SDC), 30 deg PMID:30377286
- TCA17: null, haploid, large-scale survey, synthetic complete medium (SDC), 30 deg PMID:30377286
- PRP22: null, haploid, large-scale survey, synthetic complete medium (SDC), 30 deg PMID:30377286
- MSS116: null, haploid, large-scale survey, synthetic complete medium (SDC), 30 deg PMID:30377286
- CAALFM_C202710CA: null, haploid, large-scale survey, synthetic complete medium (SDC), 30 deg PMID:30377286
- CGT1: null, haploid, large-scale survey, synthetic complete medium (SDC), 30 deg PMID:30377286; null, homozygous diploid, classical genetics, homozygous null mutant strain could not be recovered, suggesting that the gene is essential under th PMID:12477801
- TUB4: null, haploid, large-scale survey, synthetic complete medium (SDC), 30 deg PMID:30377286
- ARG5,6 (bifunctional acetylglutamate kinase/N-acetyl-gamma-glutamyl-phosphate reductase): repressible, heterozygous diploid, large-scale survey, one allele is deleted and the other is placed under repressible Tet promoter PMID:14507372
- PMI1: null, haploid, large-scale survey, synthetic complete medium (SDC), 30 deg PMID:30377286
- EIP1: null, haploid, large-scale survey, synthetic complete medium (SDC), 30 deg PMID:30377286
- NEP1: null, homozygous diploid, classical genetics, homozygous null mutant strain could not be recovered, suggesting that the gene is essential under th PMID:11935223; null, haploid, large-scale survey, synthetic complete medium (SDC), 30 deg PMID:30377286
- SEC65 (RNA-binding signal recognition particle subunit): null, haploid, large-scale survey, synthetic complete medium (SDC), 30 deg PMID:30377286
- SIK1: null, haploid, large-scale survey, synthetic complete medium (SDC), 30 deg PMID:30377286
- VHT1: null, haploid, large-scale survey, synthetic complete medium (SDC), 30 deg PMID:30377286
- CAALFM_C205910WA: null, haploid, large-scale survey, synthetic complete medium (SDC), 30 deg PMID:30377286
- RPS13 (40S ribosomal protein uS15): null, haploid, large-scale survey, synthetic complete medium (SDC), 30 deg PMID:30377286; repressible, homozygous diploid, large-scale survey, under repressive conditions PMID:34764269
- KIC1 (putative serine/threonine protein kinase): null, haploid, large-scale survey, synthetic complete medium (SDC), 30 deg PMID:30377286
- SNF6: null, haploid, large-scale survey, synthetic complete medium (SDC), 30 deg PMID:30377286
- NGG1: null, haploid, large-scale survey, synthetic complete medium (SDC), 30 deg PMID:30377286
- ATM1: null, haploid, large-scale survey, synthetic complete medium (SDC), 30 deg PMID:30377286
- CAALFM_C403880WA: null, haploid, large-scale survey, synthetic complete medium (SDC), 30 deg PMID:30377286
- MED8: null, haploid, large-scale survey, synthetic complete medium (SDC), 30 deg PMID:30377286; repressible, homozygous diploid, systematic mutation set, repressing conditions (YPD+100 ug/ml tetracycline or 20 ug/m PMID:25375174
- RPS12: null, haploid, large-scale survey, synthetic complete medium (SDC), 30 deg PMID:30377286
- FKH2: null, haploid, large-scale survey, synthetic complete medium (SDC), 30 deg PMID:30377286
- RNR1: repressible, heterozygous diploid, large-scale survey, one allele is deleted and the other is placed under repressible Tet promoter PMID:14507372; null, haploid, large-scale survey, synthetic complete medium (SDC), 30 deg PMID:30377286
- MIP1: null, haploid, large-scale survey, synthetic complete medium (SDC), 30 deg PMID:30377286
- CAALFM_C203950WA (mitochondrial 54S ribosomal protein bL28m): null, haploid, large-scale survey, synthetic complete medium (SDC), 30 deg PMID:30377286
- GPM1: null, haploid, large-scale survey, synthetic complete medium (SDC), 30 deg PMID:30377286
- SPT6: null, haploid, large-scale survey, synthetic complete medium (SDC), 30 deg PMID:30377286
- CAALFM_CR00710CA: null, haploid, large-scale survey, synthetic complete medium (SDC), 30 deg PMID:30377286
- SPC97: null, haploid, large-scale survey, synthetic complete medium (SDC), 30 deg PMID:30377286
- BET5: null, haploid, large-scale survey, synthetic complete medium (SDC), 30 deg PMID:30377286
- TAF60: null, haploid, large-scale survey, synthetic complete medium (SDC), 30 deg PMID:30377286
- CAALFM_CR05840WA: null, haploid, large-scale survey, synthetic complete medium (SDC), 30 deg PMID:30377286
- SFI1: repressible, heterozygous diploid, large-scale survey, one allele is deleted and the other is placed under repressible Tet promoter PMID:14507372; null, haploid, large-scale survey, synthetic complete medium (SDC), 30 deg PMID:30377286
- CAALFM_C401650CA: null, haploid, large-scale survey, synthetic complete medium (SDC), 30 deg PMID:30377286
- SMC6: null, haploid, large-scale survey, synthetic complete medium (SDC), 30 deg PMID:30377286
- UTP4: null, haploid, large-scale survey, synthetic complete medium (SDC), 30 deg PMID:30377286
- QCR8: null, haploid, large-scale survey, synthetic complete medium (SDC), 30 deg PMID:30377286
- CAALFM_C403130WA: null, haploid, large-scale survey, synthetic complete medium (SDC), 30 deg PMID:30377286
- MNN9: repressible, heterozygous diploid, large-scale survey, one allele is deleted and the other is placed under repressible Tet promoter PMID:14507372
- CAALFM_C500620WA: null, haploid, large-scale survey, synthetic complete medium (SDC), 30 deg PMID:30377286
- YHC1: null, haploid, large-scale survey, synthetic complete medium (SDC), 30 deg PMID:30377286
- CAALFM_C101470WA: null, haploid, large-scale survey, synthetic complete medium (SDC), 30 deg PMID:30377286
- UBC8: null, haploid, large-scale survey, synthetic complete medium (SDC), 30 deg PMID:30377286
- RIB4: null, haploid, large-scale survey, synthetic complete medium (SDC), 30 deg PMID:30377286; null, homozygous diploid, classical genetics, on media lacking riboflavin PMID:39404356
- CAALFM_C107950CA: null, haploid, large-scale survey, synthetic complete medium (SDC), 30 deg PMID:30377286; repressible, heterozygous diploid, classical genetics PMID:16607011; null, homozygous diploid, classical genetics, homozygous null mutant strain could not be recovered, suggesting that the gene is essential under th PMID:16607011
- ATP1: null, haploid, large-scale survey, synthetic complete medium (SDC), 30 deg PMID:30377286
- GCF1: null, homozygous diploid, classical genetics, homozygous null mutant strain could not be recovered, suggesting that the gene is essential under th PMID:19332824; null, haploid, large-scale survey, synthetic complete medium (SDC), 30 deg PMID:30377286
- DBP5: null, haploid, large-scale survey, synthetic complete medium (SDC), 30 deg PMID:30377286
- HSP10: repressible, homozygous diploid, large-scale survey, under repressive conditions PMID:34764269; null, haploid, large-scale survey, synthetic complete medium (SDC), 30 deg PMID:30377286
- PRE4: repressible, homozygous diploid, large-scale survey, under repressive conditions PMID:34764269; null, haploid, large-scale survey, synthetic complete medium (SDC), 30 deg PMID:30377286
- HSP90: null, homozygous diploid, classical genetics, homozygous null mutant strain could not be recovered, suggesting that the gene is essential under th PMID:7591093; null, haploid, large-scale survey, synthetic complete medium (SDC), 30 deg PMID:30377286
- TLO4: null, haploid, large-scale survey, synthetic complete medium (SDC), 30 deg PMID:30377286
- CAALFM_C702460CA: null, homozygous diploid, systematic mutation set, homozygous null mutant strain could not be recovered, suggesting that the gene is essential under th PMID:12524333; null, homozygous diploid, classical genetics, homozygous null mutant strain could not be recovered, suggesting that the gene is essential under th PMID:16607011
- UBI3 (ubiquitin-ribosomal 40S subunit protein S31 fusion protein): null, homozygous diploid, classical genetics, homozygous null mutant strain could not be recovered, suggesting that the gene is essential under th PMID:11054822; null, homozygous diploid, classical genetics PMID:12702318; null, haploid, large-scale survey, synthetic complete medium (SDC), 30 deg PMID:30377286
- YML6: null, haploid, large-scale survey, synthetic complete medium (SDC), 30 deg PMID:30377286
- ERG6: null, haploid, large-scale survey, synthetic complete medium (SDC), 30 deg PMID:30377286
- PRE3: null, haploid, large-scale survey, synthetic complete medium (SDC), 30 deg PMID:30377286; repressible, homozygous diploid, large-scale survey, under repressive conditions PMID:34764269
- CAALFM_C103280WA: null, haploid, large-scale survey, synthetic complete medium (SDC), 30 deg PMID:30377286
- CDC12: null, haploid, large-scale survey, synthetic complete medium (SDC), 30 deg PMID:30377286; null, homozygous diploid, classical genetics, homozygous null mutant strain could not be recovered, suggesting that the gene is essential under th PMID:12181342
- ARP7: null, haploid, large-scale survey, synthetic complete medium (SDC), 30 deg PMID:30377286
- CDC5: null, haploid, large-scale survey, synthetic complete medium (SDC), 30 deg PMID:30377286
- DYN1: null, haploid, large-scale survey, synthetic complete medium (SDC), 30 deg PMID:30377286
- PPR7: null, haploid, large-scale survey, synthetic complete medium (SDC), 30 deg PMID:30377286
- URE2: null, haploid, large-scale survey, synthetic complete medium (SDC), 30 deg PMID:30377286
- YTM1: null, haploid, large-scale survey, synthetic complete medium (SDC), 30 deg PMID:30377286
- CHS1: repressible, heterozygous diploid, classical genetics PMID:11251855; repressible, heterozygous diploid, large-scale survey, one allele is deleted and the other is placed under repressible Tet promoter PMID:14507372; null, haploid, large-scale survey, synthetic complete medium (SDC), 30 deg PMID:30377286; 1 more
- CAALFM_C406790WA: null, haploid, large-scale survey, synthetic complete medium (SDC), 30 deg PMID:30377286
- MMS21 (SUMO ligase): null, haploid, large-scale survey, synthetic complete medium (SDC), 30 deg PMID:30377286
- MEF2: null, haploid, large-scale survey, synthetic complete medium (SDC), 30 deg PMID:30377286
- ALR1: null, haploid, large-scale survey, synthetic complete medium (SDC), 30 deg PMID:30377286
- KRE6 (beta-glucan synthesis-associated protein): null, homozygous diploid, classical genetics, homozygous null mutant strain could not be recovered, suggesting that the gene is essential under th PMID:9079924; null, haploid, large-scale survey, synthetic complete medium (SDC), 30 deg PMID:30377286
- CAALFM_C102310CA: null, haploid, large-scale survey, synthetic complete medium (SDC), 30 deg PMID:30377286
- CAALFM_C406810CA (syntaxin-binding protein): null, haploid, large-scale survey, synthetic complete medium (SDC), 30 deg PMID:30377286
- CDC6: null, haploid, large-scale survey, synthetic complete medium (SDC), 30 deg PMID:30377286
- NAM8: null, haploid, large-scale survey, synthetic complete medium (SDC), 30 deg PMID:30377286
- TCP1: null, haploid, large-scale survey, synthetic complete medium (SDC), 30 deg PMID:30377286
- HAL9: null, homozygous diploid, classical genetics, homozygous null mutant strain could not be recovered, suggesting that the gene is essential under th PMID:15590837
- NPL6: null, haploid, large-scale survey, synthetic complete medium (SDC), 30 deg PMID:30377286
- BMH1: null, homozygous diploid, systematic mutation set, homozygous null mutant strain could not be recovered, suggesting that the gene is essential under th PMID:12524333; null, homozygous diploid, classical genetics, homozygous null mutant strain could not be recovered, suggesting that the gene is essential under th PMID:15197733; null, haploid, large-scale survey, synthetic complete medium (SDC), 30 deg PMID:30377286; 1 more
- SDH2 (succinate dehydrogenase iron-sulfur protein subunit): null, haploid, large-scale survey, synthetic complete medium (SDC), 30 deg PMID:30377286
- SLC1: null, haploid, large-scale survey, synthetic complete medium (SDC), 30 deg PMID:30377286
- TDH3 (glyceraldehyde-3-phosphate dehydrogenase (phosphorylating)): null, haploid, large-scale survey, synthetic complete medium (SDC), 30 deg PMID:30377286; repressible, homozygous diploid, large-scale survey, under repressive conditions PMID:34764269
- KIP1: null, haploid, large-scale survey, synthetic complete medium (SDC), 30 deg PMID:30377286
- CAALFM_C504990WA (DNA-directed RNA polymerase III subunit): null, haploid, large-scale survey, synthetic complete medium (SDC), 30 deg PMID:30377286
- RFA2: null, haploid, large-scale survey, synthetic complete medium (SDC), 30 deg PMID:30377286; null, homozygous diploid, classical genetics PMID:25109320
- ARC15: null, haploid, large-scale survey, synthetic complete medium (SDC), 30 deg PMID:30377286
- MSF1: null, haploid, large-scale survey, synthetic complete medium (SDC), 30 deg PMID:30377286
- VMA6: null, haploid, large-scale survey, synthetic complete medium (SDC), 30 deg PMID:30377286
- NOP5: null, haploid, large-scale survey, synthetic complete medium (SDC), 30 deg PMID:30377286
- PAM16: null, haploid, large-scale survey, synthetic complete medium (SDC), 30 deg PMID:30377286
- MNP1: null, haploid, large-scale survey, synthetic complete medium (SDC), 30 deg PMID:30377286
- ARP1: null, haploid, large-scale survey, synthetic complete medium (SDC), 30 deg PMID:30377286
- VPS1: null, homozygous diploid, classical genetics, homozygous null mutant strain could not be recovered, suggesting that the gene is essential under th PMID:18296085; null, haploid, large-scale survey, synthetic complete medium (SDC), 30 deg PMID:30377286
- LAS1: null, haploid, large-scale survey, synthetic complete medium (SDC), 30 deg PMID:30377286
- CAALFM_C602980CA: null, haploid, large-scale survey, synthetic complete medium (SDC), 30 deg PMID:30377286
- ILV3 (dihydroxy-acid dehydratase): null, haploid, large-scale survey, synthetic complete medium (SDC), 30 deg PMID:30377286
- YPT31: null, haploid, large-scale survey, synthetic complete medium (SDC), 30 deg PMID:30377286
- TIP1: null, haploid, large-scale survey, synthetic complete medium (SDC), 30 deg PMID:30377286
- SUB2: null, haploid, large-scale survey, synthetic complete medium (SDC), 30 deg PMID:30377286
- PHR2: null, haploid, large-scale survey, synthetic complete medium (SDC), 30 deg PMID:30377286; repressible, heterozygous diploid, large-scale survey, one allele is deleted and the other is placed under repressible Tet promoter PMID:14507372
- RPL4B: null, haploid, large-scale survey, synthetic complete medium (SDC), 30 deg PMID:30377286; repressible, homozygous diploid, large-scale survey, under repressive conditions PMID:34764269
- CDC21: null, haploid, large-scale survey, synthetic complete medium (SDC), 30 deg PMID:30377286
- UTP9: null, haploid, large-scale survey, synthetic complete medium (SDC), 30 deg PMID:30377286; repressible, homozygous diploid, large-scale survey, under repressive conditions PMID:34764269
- MED10: null, haploid, large-scale survey, synthetic complete medium (SDC), 30 deg PMID:30377286; repressible, homozygous diploid, systematic mutation set, repressing conditions (YPD+100 ug/ml tetracycline or 20 ug/m PMID:25375174
- CAALFM_C108920WA: null, haploid, large-scale survey, synthetic complete medium (SDC), 30 deg PMID:30377286
- VPS11: null, haploid, large-scale survey, synthetic complete medium (SDC), 30 deg PMID:30377286
- CBF1: null, haploid, large-scale survey, synthetic complete medium (SDC), 30 deg PMID:30377286
- SPC34: null, haploid, large-scale survey, synthetic complete medium (SDC), 30 deg PMID:30377286
- TIM23: null, haploid, large-scale survey, synthetic complete medium (SDC), 30 deg PMID:30377286
- NHP6A: null, haploid, large-scale survey, synthetic complete medium (SDC), 30 deg PMID:30377286; repressible, homozygous diploid, large-scale survey, under repressive conditions PMID:34764269
- RIA1: null, haploid, large-scale survey, synthetic complete medium (SDC), 30 deg PMID:30377286
- CAALFM_C700040CA: null, haploid, large-scale survey, synthetic complete medium (SDC), 30 deg PMID:30377286
- CAALFM_C100570CA: null, haploid, large-scale survey, synthetic complete medium (SDC), 30 deg PMID:30377286
- CAALFM_CR02890CA: null, haploid, large-scale survey, synthetic complete medium (SDC), 30 deg PMID:30377286
- NCE103: null, homozygous diploid, classical genetics, viability is rescued by concentrations of CO2 greater than 0.5% PMID:16303561; null, haploid, large-scale survey, synthetic complete medium (SDC), 30 deg PMID:30377286
- BAS1: null, haploid, large-scale survey, synthetic complete medium (SDC), 30 deg PMID:30377286
- NOP4: null, haploid, large-scale survey, synthetic complete medium (SDC), 30 deg PMID:30377286
- CAALFM_C201690WA: null, haploid, large-scale survey, synthetic complete medium (SDC), 30 deg PMID:30377286
- CAALFM_C204500WA: null, haploid, large-scale survey, synthetic complete medium (SDC), 30 deg PMID:30377286
- PRI2: null, haploid, large-scale survey, synthetic complete medium (SDC), 30 deg PMID:30377286
- VMA8: null, haploid, large-scale survey, synthetic complete medium (SDC), 30 deg PMID:30377286
- PIF1: null, haploid, large-scale survey, synthetic complete medium (SDC), 30 deg PMID:30377286
- CAALFM_CR00460CA: null, haploid, large-scale survey, synthetic complete medium (SDC), 30 deg PMID:30377286
- TAF12L: null, haploid, large-scale survey, synthetic complete medium (SDC), 30 deg PMID:30377286
- SYF1: null, haploid, large-scale survey, synthetic complete medium (SDC), 30 deg PMID:30377286
- TAF7: null, haploid, large-scale survey, synthetic complete medium (SDC), 30 deg PMID:30377286
- PRE6 (proteasome core particle subunit alpha 4): null, haploid, large-scale survey, synthetic complete medium (SDC), 30 deg PMID:30377286
- CAALFM_CR04160CA: null, haploid, large-scale survey, synthetic complete medium (SDC), 30 deg PMID:30377286
- CAALFM_C200090WA: null, haploid, large-scale survey, synthetic complete medium (SDC), 30 deg PMID:30377286
- TIF33: null, haploid, large-scale survey, synthetic complete medium (SDC), 30 deg PMID:30377286; repressible, homozygous diploid, large-scale survey, under repressive conditions PMID:34764269
- SAC3: null, haploid, large-scale survey, synthetic complete medium (SDC), 30 deg PMID:30377286
- ENP2: null, haploid, large-scale survey, synthetic complete medium (SDC), 30 deg PMID:30377286; null, homozygous diploid, classical genetics, homozygous null mutant strain could not be recovered, suggesting that the gene is essential under th PMID:16607011; repressible, heterozygous diploid, classical genetics PMID:16607011
- MET6: null, haploid, large-scale survey, synthetic complete medium (SDC), 30 deg PMID:30377286; null, homozygous diploid, classical genetics, homozygous null mutant strain could not be recovered, suggesting that the gene is essential under th PMID:17935688
- HSP60 (chaperone ATPase): null, haploid, large-scale survey, synthetic complete medium (SDC), 30 deg PMID:30377286
- PZF1: null, haploid, large-scale survey, synthetic complete medium (SDC), 30 deg PMID:30377286
- CAALFM_C403200CA: null, haploid, large-scale survey, synthetic complete medium (SDC), 30 deg PMID:30377286
- BRE1: null, homozygous diploid, systematic mutation set, homozygous null mutant strain could not be recovered, suggesting that the gene is essential under th PMID:15964282
- CAALFM_C107660WA: null, haploid, large-scale survey, synthetic complete medium (SDC), 30 deg PMID:30377286
- CAALFM_C701650WA: null, haploid, large-scale survey, synthetic complete medium (SDC), 30 deg PMID:30377286
- SEC13: null, haploid, large-scale survey, synthetic complete medium (SDC), 30 deg PMID:30377286
- RPL17B: repressible, homozygous diploid, large-scale survey, under repressive conditions PMID:34764269; null, haploid, large-scale survey, synthetic complete medium (SDC), 30 deg PMID:30377286
- INO4: null, homozygous diploid, classical genetics, homozygous null mutant strain could not be recovered, suggesting that the gene is essential under th PMID:17588177
- PRA1: repressible, heterozygous diploid, large-scale survey, one allele is deleted and the other is placed under repressible Tet promoter PMID:14507372
- SSF1: null, haploid, large-scale survey, synthetic complete medium (SDC), 30 deg PMID:30377286
- CAALFM_C603210CA: null, haploid, large-scale survey, synthetic complete medium (SDC), 30 deg PMID:30377286
- RPN5: null, haploid, large-scale survey, synthetic complete medium (SDC), 30 deg PMID:30377286
- CAALFM_C206740WA: null, haploid, large-scale survey, synthetic complete medium (SDC), 30 deg PMID:30377286
- CR_10470C_A: null, haploid, large-scale survey, synthetic complete medium (SDC), 30 deg PMID:30377286
- CEF1 (Cef1p): repressible, heterozygous diploid, large-scale survey PMID:38980041
- CAALFM_C109710CA: null, haploid, large-scale survey, synthetic complete medium (SDC), 30 deg PMID:30377286
- MAS2: null, haploid, large-scale survey, synthetic complete medium (SDC), 30 deg PMID:30377286
- COG4: null, haploid, large-scale survey, synthetic complete medium (SDC), 30 deg PMID:30377286
- CAALFM_C105180CA: null, haploid, large-scale survey, synthetic complete medium (SDC), 30 deg PMID:30377286
- NAR1: null, haploid, large-scale survey, synthetic complete medium (SDC), 30 deg PMID:30377286; repressible, heterozygous diploid, large-scale survey, one allele is deleted and the other is placed under repressible Tet promoter PMID:14507372
- CAALFM_C201820CA: null, haploid, large-scale survey, synthetic complete medium (SDC), 30 deg PMID:30377286
- RPN3: null, haploid, large-scale survey, synthetic complete medium (SDC), 30 deg PMID:30377286
- CAALFM_C405010WA: null, haploid, large-scale survey, synthetic complete medium (SDC), 30 deg PMID:30377286
- CLC1: null, haploid, large-scale survey, synthetic complete medium (SDC), 30 deg PMID:30377286
- CAALFM_CR04140WA: null, haploid, large-scale survey, synthetic complete medium (SDC), 30 deg PMID:30377286
- FAD1: null, haploid, large-scale survey, synthetic complete medium (SDC), 30 deg PMID:30377286
- CAALFM_C202150CA (cleavage polyadenylation factor subunit): null, haploid, large-scale survey, synthetic complete medium (SDC), 30 deg PMID:30377286
- FUN12: null, haploid, large-scale survey, synthetic complete medium (SDC), 30 deg PMID:30377286
- GFA1: null, homozygous diploid, classical genetics PMID:9933591; null, haploid, large-scale survey, synthetic complete medium (SDC), 30 deg PMID:30377286; null, homozygous diploid, classical genetics, viability is rescued by GlcNAc PMID:15158264
- RPS26A: null, haploid, large-scale survey, synthetic complete medium (SDC), 30 deg PMID:30377286; repressible, homozygous diploid, large-scale survey, under repressive conditions PMID:34764269
- CAALFM_CR03360WA: null, haploid, large-scale survey, synthetic complete medium (SDC), 30 deg PMID:30377286
- DIP2: null, haploid, large-scale survey, synthetic complete medium (SDC), 30 deg PMID:30377286
- CAALFM_C505250CA: null, haploid, large-scale survey, synthetic complete medium (SDC), 30 deg PMID:30377286
- UBI4: null, homozygous diploid, classical genetics, homozygous null mutant strain could not be recovered, suggesting that the gene is essential under th PMID:12742065
- CAALFM_C306760WA: null, haploid, large-scale survey, synthetic complete medium (SDC), 30 deg PMID:30377286
- CAALFM_C302670WA: null, haploid, large-scale survey, synthetic complete medium (SDC), 30 deg PMID:30377286
- CDC23: null, haploid, large-scale survey, synthetic complete medium (SDC), 30 deg PMID:30377286
- NOC4: null, haploid, large-scale survey, synthetic complete medium (SDC), 30 deg PMID:30377286
- VPS16: null, homozygous diploid, systematic mutation set, homozygous null mutant strain could not be recovered, suggesting that the gene is essential under th PMID:12524333
- TIF4631: null, haploid, large-scale survey, synthetic complete medium (SDC), 30 deg PMID:30377286; repressible, homozygous diploid, large-scale survey, under repressive conditions PMID:34764269
- CAALFM_C114350WA: null, haploid, large-scale survey, synthetic complete medium (SDC), 30 deg PMID:30377286
- CAALFM_C101850CA: null, haploid, large-scale survey, synthetic complete medium (SDC), 30 deg PMID:30377286
- CAALFM_C306520CA (uncharacterized protein): null, haploid, large-scale survey, synthetic complete medium (SDC), 30 deg PMID:30377286
- CCT5: null, haploid, large-scale survey, synthetic complete medium (SDC), 30 deg PMID:30377286
- RIM8: repressible, heterozygous diploid, large-scale survey, one allele is deleted and the other is placed under repressible Tet promoter PMID:14507372
- RPN6: null, haploid, large-scale survey, synthetic complete medium (SDC), 30 deg PMID:30377286
- CAALFM_C202630WA (uncharacterized protein): null, haploid, large-scale survey, synthetic complete medium (SDC), 30 deg PMID:30377286
- CAALFM_CR05550CA: null, haploid, large-scale survey, synthetic complete medium (SDC), 30 deg PMID:30377286
- CAALFM_C111300CA: null, haploid, large-scale survey, synthetic complete medium (SDC), 30 deg PMID:30377286
- RIB2: null, haploid, large-scale survey, synthetic complete medium (SDC), 30 deg PMID:30377286; null, homozygous diploid, classical genetics, on media lacking riboflavin PMID:39404356
- ZCF4: null, homozygous diploid, systematic mutation set, homozygous null mutant strain could not be recovered, suggesting that the gene is essential under th PMID:15964282
- AUR1: null, haploid, large-scale survey, synthetic complete medium (SDC), 30 deg PMID:30377286
- ADE1: null, haploid, large-scale survey, synthetic complete medium (SDC), 30 deg PMID:30377286
- ENT2: null, haploid, large-scale survey, synthetic complete medium (SDC), 30 deg PMID:30377286
- CAALFM_C110960WA: null, haploid, large-scale survey, synthetic complete medium (SDC), 30 deg PMID:30377286
- HRT1: null, haploid, large-scale survey, synthetic complete medium (SDC), 30 deg PMID:30377286
- SDA1: null, haploid, large-scale survey, synthetic complete medium (SDC), 30 deg PMID:30377286
- CAALFM_C209910CA: null, haploid, large-scale survey, synthetic complete medium (SDC), 30 deg PMID:30377286
- PHO85: null, haploid, large-scale survey, synthetic complete medium (SDC), 30 deg PMID:30377286; null, homozygous diploid, classical genetics, homozygous null mutant strain could not be recovered, suggesting that the gene is essential under th PMID:17086158
- CAALFM_CR05140WA: null, haploid, large-scale survey, synthetic complete medium (SDC), 30 deg PMID:30377286
- ASF1: null, homozygous diploid, systematic mutation set, homozygous null mutant strain could not be recovered, suggesting that the gene is essential under th PMID:12524333; null, haploid, large-scale survey, synthetic complete medium (SDC), 30 deg PMID:30377286
- MAK21: null, haploid, large-scale survey, synthetic complete medium (SDC), 30 deg PMID:30377286
- CAALFM_C602540CA (uncharacterized protein): null, haploid, large-scale survey, synthetic complete medium (SDC), 30 deg PMID:30377286
- PRP18: repressible, heterozygous diploid, large-scale survey PMID:38980041; null, haploid, large-scale survey, synthetic complete medium (SDC), 30 deg PMID:30377286
- CAALFM_CR04240CA: repressible, heterozygous diploid, classical genetics PMID:16607011; null, haploid, large-scale survey, synthetic complete medium (SDC), 30 deg PMID:30377286; null, homozygous diploid, classical genetics, homozygous null mutant strain could not be recovered, suggesting that the gene is essential under th PMID:16607011
- CAALFM_C601040CA (RNA helicase): null, haploid, large-scale survey, synthetic complete medium (SDC), 30 deg PMID:30377286
- SNU114: null, haploid, large-scale survey, synthetic complete medium (SDC), 30 deg PMID:30377286; repressible, heterozygous diploid, large-scale survey PMID:38980041; null, homozygous diploid, systematic mutation set, homozygous null mutant strain could not be recovered, suggesting that the gene is essential under th PMID:12524333
- HBR3: null, haploid, large-scale survey, synthetic complete medium (SDC), 30 deg PMID:30377286; null, homozygous diploid, classical genetics, homozygous null mutant strain could not be recovered, suggesting that the gene is essential under th PMID:16607011; repressible, heterozygous diploid, classical genetics PMID:16607011
- NOP8: null, haploid, large-scale survey, synthetic complete medium (SDC), 30 deg PMID:30377286
- ATP16 (F1F0 ATP synthase subunit delta): null, haploid, large-scale survey, synthetic complete medium (SDC), 30 deg PMID:30377286
- PAM18: null, haploid, large-scale survey, synthetic complete medium (SDC), 30 deg PMID:30377286
- TBP1: null, haploid, large-scale survey, synthetic complete medium (SDC), 30 deg PMID:30377286
- CAALFM_C108150CA: null, haploid, large-scale survey, synthetic complete medium (SDC), 30 deg PMID:30377286
- CAALFM_C300640WA: null, haploid, large-scale survey, synthetic complete medium (SDC), 30 deg PMID:30377286
- CAALFM_CR02970CA: null, haploid, large-scale survey, synthetic complete medium (SDC), 30 deg PMID:30377286
- CAALFM_CR04310CA: null, haploid, large-scale survey, synthetic complete medium (SDC), 30 deg PMID:30377286
- TIM10: null, haploid, large-scale survey, synthetic complete medium (SDC), 30 deg PMID:30377286
- ADE8: null, haploid, large-scale survey, synthetic complete medium (SDC), 30 deg PMID:30377286
- RPS8A (40S ribosomal protein eS8): repressible, homozygous diploid, large-scale survey, under repressive conditions PMID:34764269; null, haploid, large-scale survey, synthetic complete medium (SDC), 30 deg PMID:30377286
- PSF2: null, haploid, large-scale survey, synthetic complete medium (SDC), 30 deg PMID:30377286

Identifier: APO:0000112
Parent terms: is a essentiality
